Phenotype: abnormal nociception after inflammation
Species: Mus musculus
Database: Mouse Genome Informatics, Mammalian Phenotype annotations of single-gene genotypes
Description: changes in pain thresholds after inflammation
Identifier: MP:0002736
Parent terms: is a abnormal touch/nociception

Genes whose perturbation gives this phenotype (43):
- Adora3 (adenosine A3 receptor): Adora3<tm1Jbsn>/Adora3<tm1Jbsn> PMID:12220556
- Aldh2 (aldehyde dehydrogenase 2, mitochondrial): Aldh2<tm1Dmro>/Aldh2<+> PMID:25163478
- Atpsckmt (ATP synthase C subunit lysine N-methyltransferase): Atpsckmt<em1(IMPC)J>/Atpsckmt<+> PMID:37944527
- Cacna2d3 (calcium channel, voltage-dependent, alpha2/delta subunit 3): Cacna2d3<tm1Pngr>/Cacna2d3<tm1Pngr> PMID:21074052
- Cckbr (cholecystokinin B receptor): Cckbr<tm1Tom>/Cckbr<tm1Tom> PMID:15355324
- Cd200l2 (CD200 molecule like 2): Cd200l2<tm1.1Hkar>/Cd200l2<tm1.1Hkar> PMID:34921782
- Cd200r1 (CD200 receptor 1): Cd200r1<tm1Eakj>/Cd200r1<tm1Eakj> PMID:34921782
- Crip2 (cysteine rich protein 2): Crip2<tm1.1Acsc>/Crip2<tm1.1Acsc> PMID:18256252
- Dlg4 (discs large MAGUK scaffold protein 4): Dlg4<tm4.1Grnt>/Dlg4<tm4.1Grnt> PMID:20467438
- Esr1 (estrogen receptor 1 (alpha)): Esr1<tm1Ksk>/Esr1<tm1Ksk> PMID:19285805
- Esr2 (estrogen receptor 2 (beta)): Esr2<tm1Unc>/Esr2<tm1Unc> PMID:19285805
- Frmpd4 (FERM and PDZ domain containing 4): Frmpd4<tm1.1Pfw>/Frmpd4<tm1.1Pfw> PMID:22561452
- Glra3 (glycine receptor, alpha 3 subunit): Glra3<tm1.1Umu>/Glra3<tm1.1Umu> PMID:15131310
- Gria1 (glutamate receptor, ionotropic, AMPA1 (alpha 1)): Gria1<tm1Rsp>/Gria1<tm1Rsp> PMID:15541312
- Gria2 (glutamate receptor, ionotropic, AMPA2 (alpha 2)): Gria2<tm3.1Rsp>/Gria2<tm3.1Rsp> PMID:15541312
- Grm5 (glutamate receptor, metabotropic 5): Grm5<tm1.1Kksz>/Grm5<tm1.1Kksz> PMID:22561452
- Hmox2 (heme oxygenase 2): Hmox2<tm1Poss>/Hmox2<tm1Poss> PMID:10779663
- Homer1 (homer scaffolding protein 1): Homer1<tm2Mhd>/Homer1<tm2Mhd> PMID:22561452
- Hoxd1 (homeobox D1): Hoxd1<tm1Mrc>/Hoxd1<tm1Mrc> PMID:21151121
- Kcnd2 (potassium voltage-gated channel, Shal-related family, member 2): Kcnd2<tm1Jmn>/Kcnd2<tm1Jmn> PMID:16600858
- Kcnip3 (Kv channel interacting protein 3, calsenilin): Kcnip3<tm1Pngr>/Kcnip3<tm1Pngr> PMID:11792319
- Lpar5 (lysophosphatidic acid receptor 5): Lpar5<tm1Zcv>/Lpar5<tm1Zcv> PMID:23039190
- Mmp24 (matrix metallopeptidase 24): Mmp24<tm1Otin>/Mmp24<tm1Otin> PMID:19805319
- Mrgprd (MAS-related GPR, member D): Mrgprd<tm1Mjz>/Mrgprd<tm2.1(Hbegf)Mjz> PMID:19451647
- Nr2f6 (nuclear receptor subfamily 2, group F, member 6): Nr2f6<tm1Ge>/Nr2f6<tm1Ge> PMID:15741322
- Ntrk1 (neurotrophic tyrosine kinase, receptor, type 1): Ntrk1<tm2.1Tes>/Ntrk1<tm2.1Tes> PMID:24623787; Ntrk1<tm1.1Azmo>/Ntrk1<tm1.1Azmo> PMID:24516396
- Pm20d1 (peptidase M20 domain containing 1): Pm20d1<em1Brsp>/Pm20d1<em1Brsp> PMID:29967167
- Prkar1b (protein kinase, cAMP dependent regulatory, type I beta): Prkar1b<tm1Gsm>/Prkar1b<tm1Gsm> PMID:9295392
- Prkcg (protein kinase C, gamma): Prkcg<tm1Stl>/Prkcg<tm1Stl> PMID:7731960
- Prokr1 (prokineticin receptor 1): Prokr1<tm1Lex>/Prokr1<tm1Lex> PMID:16793879
- Ptger1 (prostaglandin E receptor 1 (subtype EP1)): Ptger1<tm1Jdm>/Ptger1<tm1Jdm> PMID:11160156
- Ptgs1 (prostaglandin-endoperoxide synthase 1): Ptgs1<tm1Unc>/Ptgs1<tm1Unc> PMID:16556900
- Ptgs2 (prostaglandin-endoperoxide synthase 2): Ptgs2<tm1Unc>/Ptgs2<tm1Unc> PMID:16556900
- Ptprz1 (protein tyrosine phosphatase receptor type Z, polypeptide 1): Ptprz1<tm1Vlcg>/Ptprz1<tm1Vlcg> PMID:19428613
- Scn11a (sodium channel, voltage-gated, type XI, alpha): Scn11a<tm1Dgen>/Scn11a<tm1Dgen> PMID:15964986; Scn11a<tm1Dgen>/Scn11a<+> PMID:15964986; Scn11a<tm1Wlf>/Scn11a<tm1Wlf> PMID:17167076; 2 more
- Scn9a (sodium channel, voltage-gated, type IX, alpha): Scn9a<tm1Dgen>/Scn9a<tm1Dgen> PMID:25188265
- Tacr1 (tachykinin receptor 1): Tacr1<tm1Rhn>/Tacr1<tm1Rhn> PMID:10718319
- Tafa4 (TAFA chemokine like family member 4): Tafa4<tm1.1Azmo>/Tafa4<tm1.1Azmo> PMID:24139797
- Tmem45b (transmembrane protein 45b): Tmem45b<em1Tkwa>/Tmem45b<em1Tkwa> PMID:36322717
- Trpm3 (transient receptor potential cation channel, subfamily M, member 3): Trpm3<tm1Lex>/Trpm3<tm1Lex> PMID:21555074
- Trpm8 (transient receptor potential cation channel, subfamily M, member 8): Trpm8<tm1Lex>/Trpm8<tm1Lex> PMID:17481392; Trpm8<tm1Apat>/Trpm8<tm1Apat> PMID:17481391
- Trpv1 (transient receptor potential cation channel, subfamily V, member 1): Trpv1<tm1Jul>/Trpv1<tm1Jul> PMID:10764638; Trpv1<tm1Jbd>/Trpv1<tm1Jbd> PMID:10821274
- Trpv4 (transient receptor potential cation channel, subfamily V, member 4): Trpv4<tm1Rck>/Trpv4<tm1Rck> PMID:16597741
